Relations of Homo sapiens NFATC1 in curated interaction databases, through Pathway Commons

NFATC1 interacts with ACAD9 (BioGRID) [PMID 27637333]; ACTL6A (BioGRID) [PMID 27637333]; ADNP (IntAct/BioGRID) [PMID 25609649]; ANKRD20A1 (IntAct/BioGRID) [PMID 25609649]; ARID1A (BioGRID) [PMID 27637333]; ARMC8 (IntAct/BioGRID) [PMID 28514442, 33961781]; ATF1 (IntAct/BioGRID) [PMID 25609649]; ATF2 (IntAct/BioGRID) [PMID 25609649]; ATF3 (IntAct/BioGRID) [PMID 25609649]; ATF7 (BioGRID) [PMID 27637333]; BCL11B (BioGRID) [PMID 27637333]; BEND3 (IntAct/BioGRID) [PMID 25609649]; BLK (BioGRID) [PMID 33961781]; CAD (BioGRID) [PMID 27637333]; CBFB (BioGRID) [PMID 27637333]; CHAMP1 (BioGRID) [PMID 27637333]; CHD4 (IntAct/BioGRID) [PMID 25609649]; CHEK1 (BioGRID) [PMID 27637333]; CIC (BioGRID) [PMID 29844126]; CLEC16A (BioGRID) [PMID 36538041]; CREB1 (IntAct/BioGRID) [PMID 25609649, 27637333]; CREBBP (BioGRID) [PMID 27637333]; CSNK1A1 (BioGRID) [PMID 27637333]; CSNK1A1L (BioGRID) [PMID 27637333]; CSNK1D (BioGRID) [PMID 27637333].
NFATC1 interacts with CTBP1 (BioGRID) [PMID 27637333]; CUX1 (IntAct/BioGRID) [PMID 25609649]; DCAF6 (BioGRID) [PMID 36688959]; DNAAF2 (IntAct/BioGRID) [PMID 28514442, 33961781]; DNAJC7 (BioGRID) [PMID 27637333]; DPF2 (BioGRID) [PMID 27637333]; EGLN3 (IntAct/BioGRID) [PMID 26972000]; EGR1 (BioGRID) [PMID 12560487, 19915002]; EGR2 (BioGRID) [PMID 12560487]; EP300 (BioGRID/HPRD) [PMID 15117818, 21413932, 27637333]; FLYWCH1 (IntAct/BioGRID) [PMID 25609649]; FOS (IntAct/BioGRID) [PMID 25609649, 27637333]; FOXK1 (BioGRID) [PMID 27637333]; FOXK2 (BioGRID) [PMID 27637333]; FOXP3 (BioGRID) [PMID 15790681, 21490927]; FRMPD1 (IntAct/BioGRID) [PMID 25609649]; FXR1 (BioGRID) [PMID 27637333]; GATAD2B (IntAct/BioGRID) [PMID 25609649]; GSK3B (BioGRID) [PMID 27637333]; GZF1 (BioGRID) [PMID 17674968]; H2AC7 (IntAct/BioGRID) [PMID 25609649]; H2BC1 (IntAct/BioGRID) [PMID 25609649]; H2BC10 (IntAct/BioGRID) [PMID 25609649]; H2BC4 (IntAct/BioGRID) [PMID 25609649]; H2BC6 (IntAct/BioGRID) [PMID 25609649].
NFATC1 interacts with H2BC7 (IntAct/BioGRID) [PMID 25609649]; H2BC8 (IntAct/BioGRID) [PMID 25609649]; H3-4 (IntAct/BioGRID) [PMID 25609649]; HDAC1 (BioGRID) [PMID 19218564]; HDAC2 (IntAct/BioGRID) [PMID 19218564, 25609649]; HDAC3 (BioGRID) [PMID 19463978]; HDAC4 (BioGRID) [PMID 19218564]; HDAC5 (BioGRID) [PMID 21413932]; HLTF (BioGRID) [PMID 27637333]; HMGA1 (IntAct/BioGRID) [PMID 25609649]; HMGA2 (IntAct/BioGRID) [PMID 25609649]; HMGCS2 (IntAct/BioGRID) [PMID 28514442, 33961781]; HNRNPA1 (BioGRID) [PMID 22446626]; HNRNPL (BioGRID) [PMID 28611215]; HOXA10 (IntAct/BioGRID) [PMID 25609649]; HOXC13 (IntAct) [PMID 25609649]; HOXD13 (BioGRID) [PMID 25609649]; HSPA5 (BioGRID) [PMID 27637333]; HSPA9 (BioGRID) [PMID 27637333]; IFI16 (BioGRID) [PMID 27637333]; IFNL1 (IntAct) [PMID 33179750]; IKZF1 (BioGRID) [PMID 27637333]; IKZF2 (BioGRID) [PMID 27637333]; IL2 (IntAct) [PMID 20557936]; ISL1 (IntAct/BioGRID) [PMID 25609649].
NFATC1 interacts with JAK3 (IntAct) [PMID 23263556]; JUN (IntAct/BioGRID) [PMID 25609649, 27637333]; JUNB (BioGRID) [PMID 27637333]; JUND (IntAct/BioGRID) [PMID 25609649]; KAT2B (BioGRID) [PMID 21413932]; KIF4A (IntAct/BioGRID) [PMID 25609649]; KPNB1 (BioGRID) [PMID 21278340]; LEF1 (BioGRID) [PMID 27637333]; LIG3 (BioGRID) [PMID 27637333]; LRRC28 (IntAct/BioGRID) [PMID 28514442, 33961781]; LRRC47 (BioGRID) [PMID 27637333]; LRWD1 (BioGRID) [PMID 25609649]; MAPK14 (HPRD) [PMID 15304486]; MAU2 (BioGRID) [PMID 31010829]; MDH2 (BioGRID) [PMID 27637333]; MKLN1 (IntAct/BioGRID) [PMID 28514442, 33961781]; MOSPD2 (BioGRID) [PMID 27637333]; MTHFD1L (BioGRID) [PMID 27637333]; MTHFD2 (BioGRID) [PMID 27637333]; MYC (BioGRID) [PMID 35013218]; MYCN (BioGRID) [PMID 35013218]; NEK6 (BioGRID) [PMID 27637333]; NEK7 (BioGRID) [PMID 27637333]; NFATC2 (BioGRID) [PMID 27637333]; NIPBL (BioGRID) [PMID 31010829].
NFATC1 interacts with NKX2-3 (IntAct) [PMID 21803625]; NR3C1 (BioGRID) [PMID 10623828]; NRROS (BioGRID) [PMID 33961781]; NUP210 (BioGRID) [PMID 27637333]; OBSL1 (IntAct/BioGRID) [PMID 28514442, 33961781]; OGT (IntAct/BioGRID) [PMID 17882263]; ORC2 (BioGRID) [PMID 25609649]; ORC5 (BioGRID) [PMID 25609649]; PARP1 (BioGRID) [PMID 18078995]; PDS5A (IntAct/BioGRID) [PMID 25609649]; PHGDH (BioGRID) [PMID 27637333]; PIAS1 (BioGRID) [PMID 19218564]; PIM1 (BioGRID/HPRD) [PMID 11823475]; PLOD1 (IntAct/BioGRID) [PMID 28514442, 33961781]; PML (BioGRID) [PMID 18246125]; PPP1R9B (BioGRID) [PMID 33961781]; PPP3CA (IntAct/DIP/BioGRID) [PMID 23468591, 24954618, 28514442, 33961781]; PPP3CC (IntAct/BioGRID) [PMID 26186194, 28514442, 33961781]; PPP3R1 (IntAct/BioGRID/HPRD) [PMID 16473827, 28514442, 33961781]; PPP3R2 (BioGRID) [PMID 33961781]; PRDM15 (IntAct/BioGRID) [PMID 25609649]; PRKCA (HPRD) [PMID 9072970]; PRNP (BioGRID) [PMID 36543142]; RACK1 (HPRD) [PMID 12521306]; RANBP9 (BioGRID) [PMID 27637333].
NFATC1 interacts with RBPJ (IntAct/BioGRID) [PMID 25609649, 36129980]; RECQL (IntAct/BioGRID) [PMID 25609649]; RFC2 (BioGRID) [PMID 27637333]; RFC4 (BioGRID) [PMID 27637333]; RFC5 (BioGRID) [PMID 27637333]; RPA1 (BioGRID) [PMID 27637333]; RPS6KA3 (BioGRID) [PMID 22113269]; RPS6KB1 (BioGRID) [PMID 22113269]; RPTOR (BioGRID) [PMID 27637333]; RUNX1 (BioGRID) [PMID 27637333]; SARS2 (BioGRID) [PMID 27637333]; SATB1 (BioGRID) [PMID 27637333]; SCAI (BioGRID) [PMID 27637333]; SEMA7A (IntAct/BioGRID) [PMID 28514442, 33961781]; SHPK (BioGRID) [PMID 33961781]; SMARCA4 (IntAct/BioGRID) [PMID 25609649, 27637333]; SMARCA5 (IntAct/BioGRID) [PMID 25609649]; SMARCB1 (IntAct/BioGRID) [PMID 25609649]; SMARCC1 (BioGRID) [PMID 27637333]; SMARCC2 (IntAct/BioGRID) [PMID 25609649, 27637333]; SMARCD1 (BioGRID) [PMID 27637333]; SMARCD2 (BioGRID) [PMID 27637333]; SMARCE1 (BioGRID) [PMID 27637333]; SMC2 (IntAct/BioGRID) [PMID 25609649]; SMC3 (IntAct/BioGRID) [PMID 25609649].
NFATC1 interacts with SPI1 (HPRD) [PMID 15304486]; TAF10 (IntAct/BioGRID) [PMID 25609649]; TEAD2 (IntAct/BioGRID) [PMID 25609649]; TOP3B (BioGRID) [PMID 35748872]; TP53 (IntAct/BioGRID) [PMID 25609649]; TRMT61B (BioGRID) [PMID 27637333]; TRPS1 (IntAct/BioGRID) [PMID 25609649]; TRRAP (BioGRID) [PMID 27637333]; TUBA1A (BioGRID) [PMID 21278340]; TUFM (BioGRID) [PMID 27637333]; UBE2I (BioGRID) [PMID 19218564]; VAPA (BioGRID) [PMID 27637333]; WDR48 (BioGRID) [PMID 27637333]; XCL2 (IntAct) [PMID 33179750]; XRCC5 (BioGRID) [PMID 27637333]; XRCC6 (BioGRID) [PMID 27637333]; YWHAQ (BioGRID) [PMID 15161933]; YWHAZ (IntAct) [PMID 15161933]; ZBTB40 (BioGRID) [PMID 27637333]; ZMYM3 (IntAct/BioGRID) [PMID 25609649]; ZMYND19 (IntAct/BioGRID) [PMID 28514442, 33961781].